Organism: Homo sapiens
Source: miEAA, miRWalk GO mature

microRNAs (15):
hsa-miR-23b-3p, hsa-miR-449a, hsa-miR-326, hsa-miR-34c-5p, hsa-miR-24-3p, hsa-miR-181a-5p, hsa-miR-34b-3p, hsa-miR-10b-5p, hsa-miR-144-3p, hsa-miR-124-3p, hsa-miR-27b-3p, hsa-miR-129-5p, hsa-miR-335-5p, hsa-miR-30a-5p, hsa-miR-34a-5p

microRNA set: GO0060956 endocardial cell differentiation
